# Ritscher-Schinzel syndrome 2

Organism: Rattus norvegicus
Source: Rat Genome Database disease ontology annotations
Evidence codes: ISO sequence orthology

A Ritscher-Schinzel syndrome that has material basis in mutation in the CCDC22 gene on chromosome Xp11.

Genes annotated directly (2):
- Ccdc22 (CCC complex scaffolding subunit CCDC22): ISO from OMIM; ISO from ClinVar PMID:21826058
- Dok7 (docking protein 7): ISO from ClinVar PMID:16917026

Identifier: DOID:0060572
Synonyms: CCDC22-RELATED CONDITION; RTSC2
Parent terms: is a Ritscher-Schinzel syndrome; is a X-linked recessive disease; is a intellectual disability
